GO term: peptide crotonyltransferase activity
Species: Macaca mulatta
Database: Gene Ontology annotations
Description: Catalysis of the reaction: crotonyl-CoA + lysine in peptide = CoA + N-crotonyl-lysine-peptide.
Identifier: GO:0140064
Parent terms: is a acyltransferase activity, transferring groups other than amino-acyl groups
Child terms with annotated genes: histone crotonyltransferase activity (1)
Aspect: molecular function
Evidence codes: IEA electronic annotation

Genes annotated directly (1):
- KAT5 (lysine acetyltransferase 5): enables, IEA

Further genes annotated to more specific terms (1):
EP300
